# superficial

Organism: Homo sapiens
Source: Harmonizome dataset GeneRIF Biological Term Annotations
Set type: biological term
Association: gene-biological term associations from literature-supported statements describing functions of genes
Measurement: association by literature curation

Genes (86):
- APOD (apolipoprotein D)
- APOE (apolipoprotein E)
- APP (amyloid beta precursor protein)
- AQP3 (aquaporin 3 (Gill blood group))
- AQP4 (aquaporin 4)
- AR (androgen receptor)
- BAX (BCL2 associated X, apoptosis regulator)
- BCL2 (BCL2 apoptosis regulator)
- BRAF (B-Raf proto-oncogene, serine/threonine kinase)
- CALCRL (calcitonin receptor like receptor)
- CCND1 (cyclin D1)
- CDH1 (cadherin 1)
- CDKN1B (cyclin dependent kinase inhibitor 1B)
- CDKN2A (cyclin dependent kinase inhibitor 2A)
- CEACAM1 (CEA cell adhesion molecule 1)
- CEACAM5 (CEA cell adhesion molecule 5)
- CHEK2 (checkpoint kinase 2)
- CKS2 (CDC28 protein kinase regulatory subunit 2)
- COL1A1 (collagen type I alpha 1 chain)
- CSPG4 (chondroitin sulfate proteoglycan 4)
- DSG1 (desmoglein 1)
- EGFR (epidermal growth factor receptor)
- ELN (elastin)
- ERBB2 (erb-b2 receptor tyrosine kinase 2)
- ERCC2 (ERCC excision repair 2, TFIIH core complex helicase subunit)
- ESR1 (estrogen receptor 1)
- F13A1 (coagulation factor XIII A chain)
- FGFR3 (fibroblast growth factor receptor 3)
- FLG (filaggrin)
- FOSL1 (FOS like 1, AP-1 transcription factor subunit)
- GNAS (GNAS complex locus)
- HDC (histidine decarboxylase)
- HGF (hepatocyte growth factor)
- HIF1A (hypoxia inducible factor 1 subunit alpha)
- IL18 (interleukin 18)
- IL1B (interleukin 1 beta)
- KIT (KIT proto-oncogene, receptor tyrosine kinase)
- KRT13 (keratin 13)
- KRT17 (keratin 17)
- KRT2 (keratin 2)
- KRT20 (keratin 20)
- KRT34 (keratin 34)
- LAMB3 (laminin subunit beta 3)
- MAP2 (microtubule associated protein 2)
- MC1R (melanocortin 1 receptor)
- MDK (midkine)
- MDM2 (MDM2 proto-oncogene)
- MME (membrane metalloendopeptidase)
- MMP12 (matrix metallopeptidase 12)
- MMP13 (matrix metallopeptidase 13)
- MMP2 (matrix metallopeptidase 2)
- MMP24 (matrix metallopeptidase 24)
- MMP25 (matrix metallopeptidase 25)
- MMP8 (matrix metallopeptidase 8)
- MVK (mevalonate kinase)
- NES (nestin)
- NEWENTRY
- NFKB1 (nuclear factor kappa B subunit 1)
- NOS2 (nitric oxide synthase 2)
- NOS3 (nitric oxide synthase 3)
- NREP (neuronal regeneration related protein)
- PDGFB (platelet derived growth factor subunit B)
- PIK3CA (phosphatidylinositol-4,5-bisphosphate 3-kinase catalytic subunit alpha)
- PRG4 (proteoglycan 4)
- PTMA (prothymosin alpha)
- RAMP1 (receptor activity modifying protein 1)
- RAMP2 (receptor activity modifying protein 2)
- RAMP3 (receptor activity modifying protein 3)
- RASSF1 (Ras association domain family member 1)
- S100A7 (S100 calcium binding protein A7)
- S100A9 (S100 calcium binding protein A9)
- SART3 (spliceosome associated factor 3, U4/U6 recycling protein)
- SKP2 (S-phase kinase associated protein 2)
- SLC2A1 (solute carrier family 2 member 1)
- SMAD3 (SMAD family member 3)
- SOD2 (superoxide dismutase 2)
- SSH1 (slingshot protein phosphatase 1)
- TERT (telomerase reverse transcriptase)
- TGFBI (transforming growth factor beta induced)
- TNFRSF8 (TNF receptor superfamily member 8)
- TP53 (tumor protein p53)
- TP63 (tumor protein p63)
- TP73 (tumor protein p73)
- VCAN (versican)
- VEGFA (vascular endothelial growth factor A)
- XPC (XPC complex subunit, DNA damage recognition and repair factor)
